ilk
Homo sapiens, Harmonizome dataset GeneRIF Biological Term Annotations

integrin-linked kinase. This gene encodes a protein with a kinase-like domain and four ankyrin-like repeats. The encoded protein associates at the cell membrane with the cytoplasmic domain of beta integrins, where it regulates integrin-mediated signal transduction. Activity of this protein is important in the epithelial to mesenchymal transition, and over-expression of this gene is implicated in tumor growth and metastasis. Alternative splicing results in multiple transcript variants. [provided by RefSeq, Jun 2013] (NCBI Entrez Gene Database, 3611)

Set type: biological term
Association: gene-biological term associations from literature-supported statements describing functions of genes
Measurement: association by literature curation

Genes (66):
- ADAM12 (ADAM metallopeptidase domain 12)
- AKT1 (AKT serine/threonine kinase 1)
- ARL6IP5 (ARF like GTPase 6 interacting protein 5)
- BIRC5 (baculoviral IAP repeat containing 5)
- CCN2 (cellular communication network factor 2)
- CCN3 (cellular communication network factor 3)
- CDH1 (cadherin 1)
- CKAP5 (cytoskeleton associated protein 5)
- CTNNB1 (catenin beta 1)
- ELMO2 (engulfment and cell motility 2)
- ERBB2 (erb-b2 receptor tyrosine kinase 2)
- ERG (ETS transcription factor ERG)
- FERMT1 (FERM domain containing kindlin 1)
- FERMT2 (FERM domain containing kindlin 2)
- GSK3B (glycogen synthase kinase 3 beta)
- HIF1A (hypoxia inducible factor 1 subunit alpha)
- HSPA8 (heat shock protein family A (Hsp70) member 8)
- ICAM1 (intercellular adhesion molecule 1)
- IGFBP2 (insulin like growth factor binding protein 2)
- ILK (integrin linked kinase)
- ITGA1 (integrin subunit alpha 1)
- ITGA2 (integrin subunit alpha 2)
- ITGA3 (integrin subunit alpha 3)
- ITGA5 (integrin subunit alpha 5)
- ITGA6 (integrin subunit alpha 6)
- ITGA7 (integrin subunit alpha 7)
- ITGAV (integrin subunit alpha V)
- ITGB1 (integrin subunit beta 1)
- ITGB3 (integrin subunit beta 3)
- LIMS1 (LIM zinc finger domain containing 1)
- LIMS2 (LIM zinc finger domain containing 2)
- LRP1 (LDL receptor related protein 1)
- MAPK8 (mitogen-activated protein kinase 8)
- MIR625 (microRNA 625)
- MMP9 (matrix metallopeptidase 9)
- NF2 (NF2, moesin-ezrin-radixin like (MERLIN) tumor suppressor)
- NOS3 (nitric oxide synthase 3)
- PAK1 (p21 (RAC1) activated kinase 1)
- PARP1 (poly(ADP-ribose) polymerase 1)
- PARVA (parvin alpha)
- PARVB (parvin beta)
- PLAT (plasminogen activator, tissue type)
- PLAU (plasminogen activator, urokinase)
- PRDX1 (peroxiredoxin 1)
- PTEN (phosphatase and tensin homolog)
- PTK2 (protein tyrosine kinase 2)
- PTPRH (protein tyrosine phosphatase receptor type H)
- RELA (RELA proto-oncogene, NF-kB subunit)
- RHOB (ras homolog family member B)
- RNH1 (ribonuclease/angiogenin inhibitor 1)
- RRAS (RAS related)
- RSU1 (Ras suppressor protein 1)
- SDCBP (syndecan binding protein)
- SERPINE1 (serpin family E member 1)
- SERTAD1 (SERTA domain containing 1)
- SLC4A1 (solute carrier family 4 member 1 (Diego blood group))
- SNAI1 (snail family transcriptional repressor 1)
- SRC (SRC proto-oncogene, non-receptor tyrosine kinase)
- SYNPO2 (synaptopodin 2)
- TACC3 (transforming acidic coiled-coil containing protein 3)
- TGFB1 (transforming growth factor beta 1)
- TWIST1 (twist family bHLH transcription factor 1)
- VTN (vitronectin)
- WNT3A (Wnt family member 3A)
- WNT5B (Wnt family member 5B)
- YBX1 (Y-box binding protein 1)
